PMC3943740-pone.0089123.pdf-1-EGFR EGFR
Homo sapiens, Enrichr library Rummagene kinases

Study: PMC3943740
Set type: gene sets mined from supplementary tables of open-access papers
Resource: https://rummagene.com/

Genes (27):
- APOA1 (apolipoprotein A1)
- CCR5 (C-C motif chemokine receptor 5)
- CLU (clusterin)
- COMT (catechol-O-methyltransferase)
- DCN (decorin)
- ESR1 (estrogen receptor 1)
- FCGR2A (Fc gamma receptor IIa)
- FCGR2B (Fc gamma receptor IIb)
- FCGR2C (Fc gamma receptor IIc (gene/pseudogene))
- FN1 (fibronectin 1)
- FYN (FYN proto-oncogene, Src family tyrosine kinase)
- HNF4A (hepatocyte nuclear factor 4 alpha)
- HSPA8 (heat shock protein family A (Hsp70) member 8)
- INSR (insulin receptor)
- JUN (Jun proto-oncogene, AP-1 transcription factor subunit)
- LCK (LCK proto-oncogene, Src family tyrosine kinase)
- NR3C1 (nuclear receptor subfamily 3 group C member 1)
- PCLAF (PCNA clamp associated factor)
- PIK3CA (phosphatidylinositol-4,5-bisphosphate 3-kinase catalytic subunit alpha)
- PLAT (plasminogen activator, tissue type)
- PRKCB (protein kinase C beta)
- PTPN1 (protein tyrosine phosphatase non-receptor type 1)
- SLC4A1 (solute carrier family 4 member 1 (Diego blood group))
- STAT1 (signal transducer and activator of transcription 1)
- STAT5B (signal transducer and activator of transcription 5B)
- TGFBR1 (transforming growth factor beta receptor 1)
- VHL (von Hippel-Lindau tumor suppressor)
